PDIA5
Homo sapiens, miEAA, NPInter mature

microRNAs (9):
- hsa-miR-1286
- hsa-miR-151a-3p
- hsa-miR-1912-3p
- hsa-miR-3125
- hsa-miR-3189-3p
- hsa-miR-4260
- hsa-miR-498-5p
- hsa-miR-514b-3p
- hsa-miR-769-3p
